Organism: Mus musculus
Source: Enrichr library TargetScan microRNA 2017
Set type: predicted targets of a microRNA
Resource: http://www.targetscan.org/

Genes (1741):
Zcchc8, Cmpk2, Gdf6, Med23, Il34, Usp7, PRR34, Dtx3l, Plekhm1, Eipr1, Tex261, Sema3d, Eya1, Gan, Cdh6, Ankfy1, Smg1, Elf1, Cdca5, TP63, Rpl41, Acbd4, Sgsh, Mylk2, Ap2b1,
Tnrc6a, Mmp10, Asphd2, Nr5a2, Cntn2, Atmin, Nup58, Smc6, Rgma, Atxn7, Kat8, Rabl3, Sema4f, Znhit6, Mlc1, Dgkq, Abtb3, KIAA1755, Dst, Triap1, Pgap1, Atxn3, Apba1, Tomm20, Ninj1,
Cacng2, Zfp146, Sema3c, Gper1, Ptprj, Rad51d, Slc8a3, Klf13, Sepsecs, Cab39, Hras, Amer1, Phlda1, St7l, Ppp1r12b, Cd83, App, Ube2g2, Sp1, Dpy19l3, Lrrc15, Ube2ql1, Tlk1, Unc45b, Rest,
Prr29, Irx2, Tmc5, Pex19, Dapk1, Amigo2, Wbp2, Dcp2, Eif5a2, Pnp, Amacr, Shroom4, P2rx7, Gpx5, Crtap, Thap3, Hgs, Robo4, Nr3c2, Slc25a25, Jmjd1c, Vangl1, Nptxr, Tpp2, Plp1,
Parg, Deptor, Cerk, Mxd4, Mblac2, Scn4b, Abcf3, Plxna4, Abca8b, Wdr43, Cdc42, Sprr2f, Ap1g1, Bcl7a, Vps39, Tmem184b, Tpd52, Traf3, Vsig4, Sema5b, Gad2, Itpr1, Ptgfr, Gosr2, Dcaf10,
Gatd1, Camk2g, Zic5, Mfrp, Arhgef26, Chrna2, Psd4, Sec23ip, C15ORF52, Ptpn14, Ecm2, Chst10, Melk, Pgap3, Rnf182, Mrap, Setbp1, Coro2a, Tesk2, Vnn1, Exoc6, Corin, Tfap2b, Lmo3, Fez1, Lzts1,
Rbms3, Treml2, Bach2, Ppp2r5e, Tnfrsf19, Dcun1d5, Marchf3, Pcyt1b, Wdr45b, B3galt5, Ctbs, C17ORF99, Ip6k1, Cyp19a1, Dhx35, Vps26b, Scn2b, Sec24a, Ank1, Atg2b, Maf, Fbxo11, Tfec, Rptor, Rgs5,
Wwc2, Lpar1, KIAA0408, Ago2, Mtmr10, Sik3, Ndst1, Fibin, Katnal1, Tgoln2, Adgrb1, Arhgef7, Pfkfb4, Marchf1, Zdhhc3, Ppp1r9a, Bmp8b, Cplx2, Wdcp, Mfsd6l, Grb14, Sestd1, KIAA1522, Abca2, Pds5b,
Ldlrap1, Fchsd1, Ubqln2, Cntd1, Trim2, Phyhd1, Ipcef1, Sel1l, Myo5c, C8ORF34, Jmy, Fcgr2b, Batf3, Kcnab2, Selenos, Hic2, Hycc1, Znrf2, Map6, Slc26a2, Setd5, Ncaph, Tbc1d9b, Lmo4, Mycn,
Agtr2, Slc50a1, Scyl3, Mllt6, Prkab1, Pxmp4, Ptcra, Plpp1, Maml3, Zbtb2, Sbno1, Kif1c, Dnajb12, Lrrc8c, Inhbe, Txndc5, Shisa7, Mkrn1, Crebl2, Medag, Poc1b, Zbtb21, Luc7l3, Dnajb9, Setx,
Gripap1, Ippk, Ca13, Usp31, Gucd1, Snx13, Hipk2, Nts, Stard13, Vopp1, Dcaf5, Ccdc71l, Zfp354c, Strn, Sun1, B4galt7, Casd1, Oaf, Papolg, Rgs16, Ttc23, Adgrg5, Elavl3, Hmbox1, Islr2,
Ammecr1l, Igf1r, Cep85l, Trib1, LILRA3, Dlg5, Slc35f3, ZFY, Slco3a1, Eml4, Qpctl, Grid1, Kcnq1, Tigd5, Pkhd1l1, Rasgrp4, Med22, Dlg4, Gstm2, Lynx1, C1ORF141, Hfe, Rnf169, PCDH11Y, Mr1,
Rrs1, Jmjd6, Zbtb47, Lrit2, Ttc4, C10ORF105, Vcf1, Chl1, Celsr1, Pik3r6, Sec63, Fam53b, Mtcl3, Zkscan2, Ube2i, Ext2, Fam76a, Atg13, Lrrc2, Gpsm1, Glul, Gtf2h1, Smad2, Arid1a, Edem1,
Adarb1, Runx2, Rora, Pus7, Hmgb3, Stambp, Dock1, C7ORF26, Lztfl1, Olig1, Ap3d1, Tcp11l1, Oxct1, Atg5, Galnt4, Nos1ap, Glis2, GRAPL, Plek2, Cpeb3, Ano6, Fgf12, Ppil2, Jade1, Prpf38a,
Ing5, Steap4, Dtd1, Prickle2, Ncbp2, Herc3, Akt2, Psmb2, Sdk2, Brd3, Zbtb40, Nfs1, Caln1, Sh3pxd2a, Enpp5, Dolpp1, Dck, Casz1, Tnpo3, Rnf44, Myo6, Slc25a48, Septin5, Phc3, Oprk1,
Rims4, Cngb1, Dio3, Grk3, Bmpr2, Pxylp1, Pgp, Mrpl43, Otud3, Cdh1, Reep2, Hpcal1, Gys1, Aldh4a1, Pip4k2b, Pdlim2, Anxa4, Hcfc2, Spry4, Ascc2, Tsn, Nsd1, Doc2a, Nkpd1, Nfyb,
Hmga1, Faim2, Dusp6, Phf21a, Col4a5, Zfp710, Naa40, Col4a2, C18ORF32, Uri1, Tmem132c, Fbxo25, Aldh16a1, Virma, Slco2a1, Kremen1, Cryzl1, Slc7a2, Slitrk4, Nfe2l1, Shisa9, Tacc1, Il6st, Cd28, Adra2b,
Dmbx1, Adamts14, Ivns1abp, Gatad1, Arhgef1, Myo9b, Slc39a9, Mgp, Tecpr1, Kif13b, Crhr2, Ptger2, Slc1a5, Sema4b, Abhd12b, Elavl1, Ogt, Trp53inp2, Lbh, Ankrd13c, Tceanc2, Dtwd2, Luzp1, Gch1, Bcar1,
Stimate, Scamp3, Cnrip1, Zpld1, Rnf144b, Atg7, Myrf, Brsk2, Birc2, Tubb1, Rassf3, Zfp770, Arl3, Cxcl12, Ccn4, Sacs, Gabrb3, Agpat3, Ankrd33b, Fermt1, Amotl2, Bend4, Sult4a1, Shbg, Zfp91,
Hoxa9, Pskh1, Nek2, Adar, Diaph1, Ppil6, Sec14l2, Eppin, Pdik1l, Wdr36, Gcat, Cdc25b, Zdhhc8, Dusp9, Plekha6, Scrt1, Pou5f1, C22ORF24, Nr1d2, Bok, Wdr1, Cubn, Fam193a, Rapgef6, Klhl5,
C16ORF71, Jph3, Vps36, Psme3ip1, Pxdc1, Ccdc93, Slc24a2, Ube2v1, Plekhb2, Foxn2, Smad3, Cd74, Uggt1, Fndc4, Pnma8b, Fosl2, Chmp6, Gcsam, Tmcc3, Fbxl16, Wdr33, Srf, Foxp4, Mms19, Nfat5,
Ddx42, Slc30a8, Slc39a13, Mob1b, Efcc1, Bach1, Atrx, Zic3, Rnf111, Nap1l1, St6gal2, Stx11, Crtc1, Gnaq, Ikzf2, Rimkla, Map9, Cnot2, Wscd1, Id3, Luc7l, Igfals, Smarca4, Rapgefl1, Ubd,
Adrb3, Bcr, Ran, Hyou1, Cnksr3, Il1r1, Wipf3, Kdm4a, Coro2b, Itga9, Kbtbd4, Slitrk2, Otub1, Pctp, Rnf152, Ube2r2, Tspan3, Smurf1, Zfp148, Fam107a, Trip13, Trim66, Rasd2, C7ORF49, Clec7a,
Pde12, Cxcl9, Tmx3, Wfikkn2, C3ORF18, Sema6d, Mocs1, Ppie, Kif16b, Ctla4, Tmem151b, Fhad1, Ahsa2, Eda, Prtg, Cd96, Clip3, Cul3, Esyt2, Zic1, Pitpna, Ccbe1, H6pd, Cldn14, Pde4b,
Bdh1, Rock1, Dio2, Atat1, Kcnd2, Sema5a, Arc, Tgfa, Gba1, Tbl2, Dock5, Rab8b, Hycc2, Vash1, Klhl30, Smad9, Ccdc117, Ghr, Gtf2h5, Slc22a5, Tet3, Zfp672, Ccdc13, Tor1b, Napb,
Jdp2, Tmem140, Pla2g15, Slc25a53, Gna13, Vps41, Tmem127, Sorcs3, Lpgat1, Asap3, Gne, Nacc1, Ghsr, Gga2, Hephl1, Yod1, Ostm1, Mrrf, Antxr2, Pml, Trps1, Igsf5, Creb3l2, Rtkn2, Nrcam,
Ccl5, Slc22a1, Ube2q1, Ebf1, Sprr2b, Cnot11, Cdk16, Cd244a, Stxbp4, Tns4, Faxc, Zfp207, Map3k1, Gpr55, C1QTNF8, Dclre1b, GBA3, Coq10a, C22ORF46, Sulf2, Usp46, Ube2f, Rnasel, Rnf187, Tmem168,
Nacc2, Psme3, Ush2a, Nde1, Pou3f1, Phf24, Mgll, Acvr2b, Atcay, Shisal1, Zc3h4, Zkscan3, Arglu1, Slc38a7, Slc24a1, Csrnp3, Ahnak, Tmem154, Elk4, Acad10, Zdhhc17, Ndufb6, Ppp1r16b, Krt12, Ccny,
Rreb1, Tpp1, Pcgf5, Fstl4, Lrrc20, Pdk3, Atg101, Sh3tc2, Gipc3, Cxcl11, Limd1, Bmper, Cdr2l, Rnf214, Lsamp, Gnai1, Gcsh, Otud7b, Mon1b, Commd2, Mchr1, Asph, Mtg2, Rap1a, Lbr,
Gstt1, Rock2, Adcyap1, Arpc1b, Cst9, Hes2, Nudt21, Rfx5, Tafa2, Snph, Serinc5, Edar, Elmo1, Galnt10, Pappa, Usb1, Slc38a4, Pcdh11x, Tmem201, Ube2k, Atxn1, Zhx3, Pafah1b1, Nek6, Prss23,
Clstn1, Lrch1, Kpna6, Map2k7, ZNF438, Plekhm3, Fam131b, Tnn, Pdgfa, Pcdh19, Srgap3, Yap1, Tmem252, Gbf1, Cdk19, Prdm1, Zfp445, Kcnj10, Trim67, Mmp2, Vangl2, Cngb3, Limd2, Zmym6, Ddx52,
TVP23C-CDRT4, Fubp1, Gnb1, Ykt6, ZNF398, Pola1, Slc35d1, Cxcr3, Ppp2r5d, Plcxd3, Thsd4, Tmcc1, Tmem120b, Nsmce2, Hif1an, Kbtbd11, Septin3, Abcc5, Rtn1, Prkcz, Slc1a3, Otx1, Cd93, Tomm40l, Mlycd,
Slc16a14, Zfp667, Micall1, Pip4k2c, D630045J12Rik, Slc7a6, Gimap8, Tmc8, Selp, Ccne2, Nmt1, Fbxl2, Samd4, Prelp, Stxbp5, Tmem63b, Fmr1, ATP5J2-PTCD1, Ocm, Osbpl6, Purb, Snx19, Foxa3, Meox1, Crhr1,
Mef2d, Tfeb, Adamts6, Scara3, Camkv, Cpd, Paip2b, Sort1, Vsir, Bmp8a, Fam221b, Osr2, Cacna1b, Nfia, Chrm2, Klhl14, Cxxc5, Ankrd22, Jade2, Dis3l2, Aqp2, Pcsk5, Zc3h12d, Dcaf4, Pigm,
Sgpp2, Olfml2a, Epb41l4b, Ptprd, Man1a, Tada2b, Fxyd6, Tmprss5, Dlc1, Sh3pxd2b, Tomm70a, Gdpd4, Kcnj16, Alpk1, Gk5, Galc, Slc38a1, Tollip, Icam1, C1ql3, Phf2, Sephs1, Spn, Basp1, Vsx2,
Arhgef40, Lrrc55, LINC00598, Vps37c, Pabir1, Foxa1, Nalf2, Camkk1, Tbx22, Npepps, Lratd2, Pigk, Tmprss11a, Atp7a, Raver1, Abl2, Casp2, Lipa, Tnfaip2, Slc25a21, Ints3, Igf1, Fech, Tacr1, Dmtn,
Asf1a, Kctd5, C1qtnf5, Kcnq3, Ccdc68, C9ORF47, Nat1, Prrg1, Aff1, Ell2, Gda, Arhgap5, Pm20d1, Cbfa2t2, Gpd1l, Meak7, Aen, Cemip, Chrna4, Cebpg, Aff3, N4bp3, Zfp618, Taok1, Vwa1,
Nuak1, Tmem138, Trim5, Col4a3, Fndc5, Il12b, Grin2a, Rab40c, Mief1, Selenoo, Calhm1, Extl3, Ncald, Ak4, Clcn4, Sprr2e, Chic1, Nmrk1, Zfp319, Frs2, Fmn1, Tradd, C1ORF159, Azin1, Eif3j1,
Bbx, Mitf, Agbl1, St8sia3, Gpatch2, Dnajc6, Nfib, Efnb2, Fbxo45, Tmem151a, Myzap, Sstr1, Atxn7l1, POC1B-GALNT4, Hnmt, Arhgap11a, Ccnf, KIAA1211, Eya4, Cntn3, Tom1l2, Rad51b, Adcy6, Sptlc1, Spmap2,
2900026A02Rik, Ppm1l, Lypd6, Cdcp1, Matn1, Rnf122, Ncs1, Kcnb1, Saraf, Zfp609, TMEM189-UBE2V1, Dock4, Nf2, Cxcr6, Pitpnm3, Klhl11, Stk4, Pbx1, Lysmd3, Etnppl, Srsf3, Guca2b, Bcl11a, Spdya, Arrdc4,
Fem1c, Cdc6, Gucy2c, Sez6, Chn2, Nbl1, Ca5b, Ubqln3, Ppargc1b, Alms1, Mmp28, Il13ra1, Ssx2ip, Ms4a1, Naa30, Rrp1b, Rrp15, Sox1, Npr3, Dgki, Bbip1, Tesmin, Myoz2, Gng3, Gpatch4,
Fam78a, Tead3, Tmem39a, Fndc7, Atp1a1, Zfp784, Umod, Atp7b, CHST6, Sphkap, Brwd1, Cnnm4, Hgfac, Gsk3b, Keap1, C1qtnf3, Atp2b4, Rab23, Cyp24a1, Cyp2u1, Galnt16, Armcx6, Syk, C6ORF89, Hnrnpa3,
Zfp143, Elavl2, Psmd3, Ehf, Pak5, Flt1, Sync, Bcas3, Unc5c, Scrn1, Cpne5, Stk35, Shb, Tubb4a, Nalf1, Rc3h1, Cpsf6, Mid1, Rbm14, Tspo2, Cybrd1, F2rl1, Wdr41, Wdr20, Arhgef18,
Chst15, Nod2, Pla2g2f, Slc35f4, Angel1, Serp1, Arsj, Ackr5, Dcaf1, Pou2f1, Sox11, Vgll3, Col5a2, Mrpl19, Rap2b, Smad4, Galnt1, Hdx, Cd164, Tbl1xr1, Slc10a7, Unc45a, Gmpr, Cbl, Dyrk2,
Kndc1, Zwilch, Pakap, Adcy5, Lrfn1, Fbxo28, Tmem40, Mcoln3, Gpr17, MYEOV, Psd3, Capns2, Acp3, Rell1, F9, Gfap, Cdrt4, Cul5, Ppp2r2a, Nt5dc3, Aldh3b1, Igfbp5, Acod1, Ano2, Rasd1,
Slc1a2, Rgs3, Mier3, Zfp593, Wdr83, Vgll4, Caskin2, Mtmr9, Enpp6, Notch1, Dicer1, Prdm8, Sgms2, Srrm4, Atf7ip2, Itga6, Prok1, Dlst, C2cd5, Thrb, Ppfibp1, Csmd2, Arhgef6, Phlda2, Ice2,
Zcchc14, Gjd3, Plekhs1, Mafb, Ifnl2, Prune2, Slc25a12, Rnf222, Tomm5, Ptcd1, Angptl4, Plxnb2, Adam15, C2ORF71, Map7d3, Klc4, Stx1a, F8, Mtcl1, Gstm5, Sv2b, Grik3, Ddx21, Prlr, Mtus2,
Gmfb, Mmp24, Map4k3, Zfp641, Zswim7, Cast, Rad17, Mark1, Ttbk1, Gjc1, Snx24, Dennd1b, Ccnjl, Bcorl1, Smg7, Tshz2, Ccdc88a, Acvr1c, Mid2, Lcor, Borcs6, Rassf10, Top2a, Tmod1, Gpatch8,
Pgpep1l, Eif2b3, Lpin2, Arid5b, Snai2, Cntnap3, Cpped1, Cx3cr1, Irf6, Cyp26a1, Dut, Midn, Arl8b, Hk2, Bptf, Foxo4, Ptgir, Klk11, Slc25a28, Dnmt3a, Kbtbd12, Ywhaz, Crmp1, Mtch2, Dtl,
Scml4, Rcan3, Serpine2, Sike1, Selenoi, Emilin3, Syt9, Specc1l, Lat2, C22ORF23, Atp8b2, Snn, Cwc25, Cdx1, Rab27b, Vdac1, Syt2, Ap4e1, Msl1, Rag1, Pptc7, Cidea, Arhgap36, Atxn10, Elmod2,
Sppl3, KIAA0586, Nudt2, Abcb10, Klf6, Agtrap, Ldlr, Tmtc1, Hvcn1, Adamtsl2, Secisbp2l, Trappc10, Ldlrad3, Dhcr7, Thra, Atxn1l, Ankrd52, Ap2a2, Ube3b, Ptgs1, Mical3, Erlin1, Ablim1, Mpo, Mapk8ip3,
Sec14l5, Htt, Phf20, Tbrg1, Mmp11, Slc1a7, Neurl1b, Idh3a, Pitx1, Klhl42, Hhat, Rph3a, Stat5a, Sp6, Endov, Hbp1, Dcaf12l1, Tanc2, Apba2, Disc1, Ergic1, Clec12b, Sox4, Zkscan1, Slc22a15,
Zfp536, Bicd2, Itpripl2, Nav1, Ptges, Heg1, Gstcd, Rpp30, Map3k13, Ccdc85a, Ctif, Tnrc6b, Synpo2, Rcbtb1, Ppm1j, Mcu, Phtf2, Add2, Tbc1d30, Gpd1, Chad, Pea15a, Sntb2, B3gnt5, Cbx5,
Nkx2-1, ZNF234, Apbb2, Egr2, C16ORF54, Pappa2, Bsn, Foxn3, Slc9a5, Adgre5, B4galt1, Nfix, Zbtb43, Il21r, Nfrkb, Ablim3, Zfp217, Stat6, Ahcyl2, C8a, Ubr2, Hps1, Fut8, Fam81a, Sema3a,
Shroom3, Ddx54, Zfp711, Pcbp4, Thrsp, Dcst1, Vipr1, Mbp, Cuedc2, Ggt7, Zdhhc14, Ano5, Cmtr1, Kdm1b, C1ORF116, Clcn6, Sack1h, Ppfia4, Cbarp, Ipmk, Fktn, Polr3d, Dhfr, Mlec, Lmod3,
Nfatc2ip, Phc1, Scpep1, Iqgap3, Mtr, Rbm4, Iglon5, Plpp3, Rassf2, Erc1, Slc24a4, Steap3, Tmppe, Rhou, Cggbp1, Wbp2nl, Brcc3, Gstz1, Rfwd3, Phka1, Paqr4, Extl2, Pbld1, Cdhr3, Map2,
Mfsd6, KIAA0355, Col23a1, Hdac9, Mgat3, Spire1, C5ar2, Crk, FUT10, Ralgapb, Unc80, Vma21, Enpp4, Zfyve28, Apbb1ip, Ldah, Cacna1c, Sppl2c, Mtor, Zfp655, Snx30, Cdk6, Mcts1, Eif5, Dgkg,
Gcnt2, Gse1, Csnk1g1, Ubxn8, Mrpl42, Cbfa2t3, Klf12, LINC01565, Tmem45b, Adgrf2, Acadsb, Pogk, Fmnl2, Hltf, Tbc1d5, Apobec2, Lrrfip1, Actr3b, Coa7, Klf17, Pcmtd1, Adamts16, Dnm1, Ak1, Rybp,
Map2k4, Scamp5, Zmat3, Tmem150c, Slc2a12, Cdk5, Rita1, Kif5c, Ufm1, Manbal, Fam170b, Ston1, Pdgfrl, Col4a4, Asap1, Slc7a11, Psen2, Ccdc8, Rhbdf2, Ncaph2, Slc6a17, Adcy9, Gdf11, Vcpip1, Suox,
AW554918, Pkp1, Uck2, Ntrk3, Emc1, Mycbp2, Niban1, Tbc1d14, Gon4l, Nf1, Angpt2, Stx3, Cnnm3, Ddr2, Rrn3, Slc12a2, Npas2, Tlcd4, Grem1, Spata2, Rtl5, Asxl2, Hdac7, Sdc3, Rbmx,
Myo18a, Dixdc1, Gigyf2, Tns1, Cttnbp2nl, Muc6, Mamdc2, Lancl1, CALML5, Klf3, Fgf7, Cyb5r3, Atp6v0a1, Tbc1d13, Hes7, Mcc, Rasal2, Zbtb14, C11ORF95, Tcfl5, Rps6ka6, Ptafr, Zfyve9, Pfkfb2, Btg2,
Ptar1, Twsg1, Slc38a2, Rd3, Enam, Hmgcs2, Mtdh, Emp2, Scrt2, Tbx18, Ints7, Usp37, Nr2c2, Nfam1, Opn5, Traf6, Nufip2, Txnl4b, Nwd2, Nt5c2, Mtss2, Erlin2, Tmem139, Tll1, Fam219a,
OCM2, C18ORF25, Arhgef10, Zfp516, Ppp1r12c, Zc3h7b, Ano3, Tead1, Lysmd4, Rps6kb1, Esrp1, Chrnb2, Tex101, Ngdn, Ss18l1, Rab37, Bbc3, Acox1, Atp8b4, Ncam1, Lrrn2, Leprot, Nucks1, Plod1, Ccser2,
Erbb4, Nr2f1, Ccne1, Tln2, Dhdds, Neurod6, Aff4, Efna2, Opa3, Cables1, Abtb2, Lhx6, Cdc42se2, Flrt3, Cd300lf, Sf1, Nr5a1, Mpped2, Itgae, Gabbr2, Ciao1, Dmbt1, Rtp1, C14ORF93, Tnfrsf1a, Trp53rkb,
Rasgef1a, Pde8a, Gpr108, Vwc2l, Cnp, Tmpo, Adgrf4, Xpnpep3, Hs6st3, Fgf9, Grem2, Slain1, Mfap3, Rcsd1, Sema6b, Sos1, Rab11fip4, Nwd1, Vtcn1, Timeless, Mnx1, Ttc33, Parp12, Ubn1, Kifbp,
Socs6, Nkd1, Bclaf3, Mprip, Nol9, Rims3, Samd12, Tmem248, Npc1, Nek7, Taf4, Flrt2, Cyb5r1, Sytl5, Tnip1, Coro7, Pax7, Ddhd1, Ppard, Ildr2, Cfap44, Lrch2, B4galt5, Gcfc2, Vps37b,
G3bp1, Slc9a6, Lmx1a, Eeig2, Rab3gap2, Foxl2, Efna5, Sh2d4b, Arhgap17, Rgs12, Itga1, Usf3, Glyr1, Csdc2, CNTNAP3B, Zfx, Bcl2l14, Sar1b, Ffar3, Rcan2, Abi1, Pkdcc, Tigit, Gdap2, Lcp1,
Onecut2, Afap1, Ctsc, Fgd5, Lyrm1, Mtmr4, Epn2, Cnnm1, Gtpbp10, Kazn, Lyrm2, Enox2, Fzd5, Coro6, Dagla, Snx16, Gpc1, Sh2d7, Elp5, Ntrk2, Mypn, Klhl3, St14, Arpin, Esr1,
Exoc7, Raph1, Fez2, Pnma2, Mylk4, Tmem119, Sidt1, Csgalnact1, Plxnd1, Rapgef5, Trim54, Noazfp, Prkcg, Nin, C15ORF59, Ucp3, Slc25a1, Exoc8, Nipbl, Prdm2, Aqp7, Aqp1, Esrrg, Aff2, RBM23,
Carns1, Sh3glb1, Spns2, Tm9sf3, Gdnf, Slc9a4, Rxra, C17ORF75, Dcdc2a, Usf2, Entpd1, Tmem170b, Kcnc3, Pard3b

Gene list: mmu-miR-324-5p
